regulation of synaptic transmission, glycinergic
Gallus gallus, Gene Ontology annotations

Any process that modulates the frequency, rate or extent of glycinergic synaptic transmission. Glycinergic synaptic transmission is the process of communication from a neuron to another neuron across a synapse using the neurotransmitter glycine.

Identifier: GO:0060092
Parent terms: is a modulation of chemical synaptic transmission
Regulates: regulates synaptic transmission, glycinergic
Child terms with annotated genes: positive regulation of synaptic transmission, glycinergic (1)
Aspect: biological process
Evidence codes: IEA electronic annotation

Genes annotated directly (1):
- SLC6A9 (solute carrier family 6 member 9): involved in, IEA

Further genes annotated to more specific terms (1):
- SLC7A10 (solute carrier family 7 member 10)
